GO term: regulation of ruffle assembly
Species: Mus musculus
Database: Gene Ontology annotations
Description: Any process that modulates the frequency, rate or extent of ruffle assembly.
Identifier: GO:1900027
Synonyms: regulation of membrane ruffle formation; regulation of membrane ruffling
Parent terms: is a regulation of plasma membrane bounded cell projection assembly
Regulates: regulates ruffle assembly
Child terms with annotated genes: negative regulation of ruffle assembly (6); positive regulation of ruffle assembly (17)
Aspect: biological process
Evidence codes: IBA biological aspect of ancestor; IDA direct assay; IEA electronic annotation; IGI genetic interaction; IMP mutant phenotype; ISO sequence orthology; ISS sequence or structural similarity

Genes annotated directly (8):
- Cav1 (caveolin 1, caveolae protein): involved in, IEA; ISO
- Coro1c (coronin, actin binding protein 1C): involved in, IGI with Rcc2 (has input Rac1) PMID:25074804
- Icam1 (intercellular adhesion molecule 1): acts upstream of or within, IDA PMID:23372835
- Rcc2 (regulator of chromosome condensation 2): involved in, IGI with Coro1c (has input Rac1) PMID:25074804; IMP PMID:25074804
- Rhog (ras homolog family member G): acts upstream of or within, IDA PMID:23372835
- Sh3yl1 (Sh3 domain YSC-like 1): acts upstream of or within, IMP PMID:21624956 | involved in, IBA
- Usp17le (ubiquitin specific peptidase 17-like E): involved in, ISS
- Wdpcp (WD repeat containing planar cell polarity effector): acts upstream of or within, IMP PMID:24302887

Further genes annotated to more specific terms (23):
Eps8l2, Fam98a, Evl, Pfn1, Cobl, Cyfip1, Ndel1, Pfn2, Rac1, Def8, Eps8, Tacstd2, Carmil2, Stap1, Arhgap24, Eps8l3, Nlgn1, Plekhm1, Hras, P2ry12, Eps8l1, Kank1, Mtor
